Organism: Gallus gallus
Source: miRDB v6.0
Method: targets predicted by MirTarget, scored from 50 to 100; a score above 80 is most likely real

Predicted targets, score 80 to 90 (13):
- C15orf62 (C15orf62 homolog)
- CCNI (cyclin I)
- CUL2 (cullin 2)
- FKBP4 (FK506 binding protein 4)
- GFI1B (growth factor independent 1B transcriptional repressor)
- LOC101749664 (protein-glutamine gamma-glutamyltransferase 5-like)
- LOC101752260 (uncharacterized LOC101752260)
- LOC426385 (serine/threonine kinase 35-like)
- PAXBP1 (PAX3 and PAX7 binding protein 1)
- PLEKHF1 (pleckstrin homology and FYVE domain containing 1)
- SAMD12 (sterile alpha motif domain containing 12)
- STRADB (STE20-related kinase adaptor beta)
- TMEM200C (transmembrane protein 200C)

Predicted targets, score 90 to 100 (9):
- GLCCI1 (glucocorticoid induced 1)
- C17orf75 (C17orf75 homolog)
- SPRY1 (sprouty RTK signaling antagonist 1)
- CXCL14 (C-X-C motif chemokine ligand 14)
- DNAJB6 (DnaJ heat shock protein family (Hsp40) member B6)
- FOXQ1 (forkhead box Q1)
- ENTREP1 (endosomal transmembrane epsin interactor 1)
- GORASP2 (golgi reassembly stacking protein 2)
- RAB3GAP2 (RAB3 GTPase activating non-catalytic protein subunit 2)

Transcript models since retired from RefSeq, score 80 or more (9):
XM_015299375, XM_015295440, XM_015277822, XM_015276127, XM_015293210, XM_004944207, XM_015299376, XM_015281338, XM_015292427

microRNA: gga-miR-27b-5p
